microRNA set: AC009495.2
Species: Homo sapiens
Database: miEAA, NPInter mature

microRNAs (3):
hsa-miR-140-3p, hsa-miR-33a-3p, hsa-miR-33b-3p
